Disease: fetal akinesia deformation sequence syndrome 1
Species: Danio rerio
Database: Alliance of Genome Resources disease annotations
Description: A fetal akinesia deformation sequence that has material basis in homozygous or compound heterozygous mutation in the MUSK gene on chromosome 9q31.3.
Identifier: DOID:0111377
Synonyms: arthrogryposis multiplex congenita, pulmonary hypoplasia; Arthrogryposis multiplex congenita, pulmonary hypoplasia, cryptorchidism, and unusual ophthalmological findings; Arthrogryposis multiplex congenita with pulmonary hypoplasia; FADS1; Fetal Akinesia Deformation Sequence 1; Fetal akinesia sequence
Parent terms: is a autosomal recessive disease; is a fetal akinesia deformation sequence syndrome
Evidence codes: IEA electronic annotation

Associated genes (1):
- musk (muscle, skeletal, receptor tyrosine kinase): implicated via orthology, IEA based on MUSK (Hsa)
